Factor: HIF1A (hypoxia inducible factor 1 subunit alpha)
Species: Homo sapiens
Database: ChIP-Atlas target genes
Method: ChIP-seq peaks within 1 kb of the transcription start site, averaged over public experiments; at most 1,000 genes are listed

Genes ranked by mean peak score (1000):
NARF, LRP2BP, ANKRD37, ENO1, PGAM1, PDK1, ALDOA, P4HA1, ZNF292, ARLN, PNRC1, BNIP3L, SLC16A3, LDHA, PFKFB4, RLF, KDM3A, CLK3, KDM4B, SEC61G, BNIP3, PGK1, FAM162A, MIX23, AK4,
DARS1, PLOD2, LONP1, CATSPERD, RNMT, MIMS1, GTF2IRD2B, ALKBH5, CGGBP1, PPP1R3C, HILPDA, GAPDH, POFUT4, SLX9, PSMA1, EGLN1, GBE1, COX20, DDIT4, RBPJ, VKORC1, STC2, HK2, TFRC, ZNF770,
TRMU, RAPGEF6, GUK1, PEX3, ADAT2, NME1-NME2, NME1, WSB1, MIF, ZC3HAV1L, NUF2, FEM1C, INSIG2, KRR1, WDR45B, P4HA2, ZNF654, BHLHE40, DENND1A, WDR36, NOL3, STX16, NDUFS7, TMEM41A, FBXO42,
MRPL39, ERO1A, NUDT18, PSMF1, PPFIA4, IFT56, DCP1A, OXSM, NGLY1, NAT10, TOR1AIP1, SAP30, IPO4, RBBP5, MTRNR2L2, GOLGA3, DRG2, SLC35E1, RPS7, ZER1, P4HB, DDT, SCD, MRPL44, SEC13,
HMGB1, PGM1, B4GALT7, USPL1, IPO13, MED23, FRA10AC1, STX18, ANAPC5, NMNAT1, LZIC, TMEM242, SNAP47, JMJD4, ALG10B, RRP15, REXO4, TNIP1, DMAP1, NAMPT, HERC3, DCAF10, USP30, TOP3B, EIF1AD,
BANF1, AAR2, SSBP1, ALKBH3, AP3S2, CYREN, RAD54L2, PPP1R3G, NSFL1C, INTS12, GSTCD, VGLL4, SOS1, MRPL21, IGHMBP2, DSTYK, NDUFS3, KBTBD4, DPY19L4, TRIP4, DDTL, TBC1D19, GTF3C3, HEMK1, NDUFC2-KCTD14,
NDUFC2, TMEM222, SLC44A1, KDM4C, TMEM45A, DUS1L, MRPS31, MKRN2, GTF2H2C, GTF2H2C_2, MTRNR2L8, SLC39A13, CTDP1, NR1H2, CPSF1, SLC24A1, INTS14, UQCC6, DDX1, EIF2D, NOXA1, GALK2, HK1, ITGB3BP, EFCAB7,
AURKAIP1, ZNF165, GTF2H2, TACO1, SF3A3, TTC4, ACSF3, MAF1, PFKL, TSLIG3B, NSA2, GFM2, SLC39A3, SELENOH, TUT1, NUP107, FAM227B, DTWD1, BMS1, IFTAP, EEF1AKMT4-ECE2, EEF1AKMT4, ALG3, COMMD2, COX16,
SNAPC3, ZBTB45, PEMT, COPS2, SUGCT, MPLKIP, SLC33A1, BRF2, WDR24, EIF3F, OXSR1, GTF2H4, AQR, NELFB, RTEL1, CCAR2, TMEM101, MRPL16, CSTPP1, SUPT7L, SLC4A1AP, SLC35A3, ATG9A, ANKZF1, PCID2,
CUL4A, MTBP, MRPL13, MRPL3, METTL9, MAN2C1, RFXANK, BORCS8, RBM28, LSG1, GEMIN7, BBS1, CDK5RAP1, TEFM, R3HCC1L, NR1H3, ACP2, MITD1, MNAT1, INTS5, BCKDK, NUP54, MRPL40, HIRA, SAR1B,
UTP3, WDR11, PLEKHM3, OPA1, TSPAN10, NPLOC4, SMG8, ALDOC, COPS7B, NOP16, HIGD2A, PIH1D2, NKAPD1, PPIP5K2, GIN1, TMEM248, RPL29, INO80B, KLHL20, PRRG2, NOSIP, C17orf75, ZNF160, HUS1, SEC22B,
MRPS18C, HELQ, THEM4, TSEN15, TRUB2, COQ4, ZNF653, MRPL58, CCDC57, TATDN3, NSL1, TBC1D13, ZNF408, ARHGAP1, EDC4, ALG10, ARL6IP4, RNF6, VPS25, NOL12, STOML2, FAM228B, NOL8, CENPP, SF3B6,
NDUFB3, HYCC2, YJU2, TNPO3, ENOSF1, AKAP10, MRPL1, CSTF2T, ACBD6, VPS9D1, TRDMT1, MBTPS2, SLC2A1, PSMG3, RUVBL1, NUP58, PIGL, SNRPB, AGK, HDHD5, EEFSEC, YIPF2, TIMM29, UBE3B, FNTB,
FEM1B, MPHOSPH10, MCEE, NDUFAF1, DNAJC24, DCDC1, MRPL48, SMG7, CCNC, TMEM69, ZSCAN22, ZNF581, ZDHHC6, VTI1A, DHX33, C10orf88, ANKRD40, TUBGCP3, DNAJC2, NCKIPSD, VDAC2, ENO2, MGAT5B, SNRPD3, GUCD1,
PFKM, C3orf38, TIMM9, KIAA0586, SENP1, RPL37, COA6, COPS4, ZBTB25, TMA16, JRK, GTF2IRD2, ZBTB1, USP28, TPD52, WDR83, WDR83OS, GTF3C5, C2orf81, TBC1D22A, MCAT, RTTN, ZNF461, MTOR, AK2,
PHB2, XXYLT1, WRNIP1, ITFG2, SREK1IP1, CWC27, TYW1B, ZNF391, SIAH2, NIBAN2, CDC16, MTIF2, LAS1L, TENT4A, WDR54, MTMR9, ASPH, IBA57, C18orf21, ZNF596, VDAC1, GARS1, PUS10, PEX13, ZMPSTE24,
IPPK, NUDCD3, SBDS, GTPBP3, RIOK3, TIGD1, EIF4E2, CCDC97, TMEM18, ZNF791, ZNF490, VPS52, RPS18, ZBTB11, RAB18, MTRF1, TMEM68, TGS1, NCOA5, MPI, CHCHD2, SPAG8, ZNF302, MRPS34, EME2,
TYW1, POLR3B, TVP23B, ANTKMT, KCTD11, ZNF561, MLEC, HNRNPA1L2, CLK2, FBXW8, TDP2, ACOT13, VPS13B, NUDT5, CDC123, SEC11A, LOC100289561, OTUD7B, SCAND1, TXN2, DNAJC25-GNG10, DNAJC25, PPP4R3B, CPPED1, KXD1,
MTR, RSPH3, PPP1CB, MXI1, EXD2, PPAN-P2RY11, PPAN, COQ3, UBE2F, DRC9, NKAP, ISY1-RAB43, ISY1, UBA5, ACAD11, EIF3D, TPI1, TXNDC9, EIF5B, KCTD5, APOLD1, CBX5, PYURF, PIGY, RNF145,
ALDH3A2, ADPRS, TNFRSF10D, ZBTB40, ZNF205, CDC73, LTN1, WDPCP, MDH1, CASC3, LMLN, DPP9, TOP3A, SMCR8, CA9, POM121C, ATRN, TRIT1, POC1B-GALNT4, FAM234B, ZC3HC1, SLX1B, SLX1A, BOLA2B, BOLA2,
UBE2D3, PPIL1, VPS45, ANGEL1, SIRAL2, POU2F1, ZNF668, ZNF646, NFKBIL1, ATP6V1G2, FBXO22, DTWD2, PPP1R13L, RORA, ERCC6L2, CCDC107, ATP5PO, DDX50, CPOX, EIF4A3, TIGD6, HMGXB3, TULP3, SRSF4, ZSCAN9,
YBEY, MCM3AP, KIF22, NCOA7, DOT1L, CISD2, HAGH, FAHD1, FBL, ATPAF1, POLL, DPCD, SLC25A53, B9D1, DPAGT1, CFAP298-TCP10L, CFAP298, TFPT, PRPF31, SLC31A1, FKBP15, IFT70A, SDHAF3, KRCC1, ERI1,
RFX7, NAA20, NDUFA12, SMAP1, PDCD6, LRRC37A3, WDR25, WARS1, RELL2, HDAC3, MAPK7, BOLA2-SMG1P6, BLOC1S6, ODAD1, CTDSP1, PDCD6IP, GOLGA1, TMSB10, RPS20, YEATS2, PRELID2, FAM168A, ACOT6, ZNF579, TMED7-TICAM2,
TMED7, AP4E1, PAM, DTD1, FANCM, KANSL1, EPOP, RNF187, LGALS8, TRIOBP, AGGF1, GABPA, ATP5PF, PDK3, VWA8, NREP, PRSS27, TOMM20, STARD3, PPIL3, NIF3L1, HDAC8, SEC24A, PCYT1A, CLOCK,
MEIG1, PRICKLE3, TMEM144, TEDC1, RPL27, ZC3H10, RAVER1, PTGES3, POM121, FAM156A, LRRC8A, KYAT1, DDX18, TIMM22, LARS2, FAM13A, MAP3K2, CDK12, CLPB, ZNF846, PRORP, PPP2R3C, ABCB6, HSPA9, MAGOHB,
NXT2, VMAC, NDUFA11, ZNG1E, FGF11, CCDC86, OSMR, MZF1, SMG5, GPT2, PIGA, C8orf33, MARK3, NSUN4, RDH11, LSM5, ZNHIT1, PLOD3, BRPF1, PTTG1IP, LMAN2, HM13, NUP153, GRPEL2, HMGCL,
NVL, ARRDC2, ZSCAN12, PHKA2, ARMC1, RMND1, DCPH1, ZNF570, CHD1L, SPATC1L, LRRC59, PPME1, C2CD3, PNPLA8, HARBI1, ATG13, ZFP62, MRPL17, MTCH2, SMAP2, PSMD11, H4C16, EIF3E, DEAF1, CRKL,
RPL3, MTLN, PRKAB2, ZNF569, DUS3L, TRMT2A, RANBP1, PFKFB3, RAB6A, LIG4, SFSWAP, ABHD13, MNMIP1, MYL6B, ZNF37A, ZNF337, SEPTIN7, GEMIN2, ZNG1C, SFXN1, TMEM43, CHCHD4, RNF19A, RUNDC1, PTGES3L-AARSD1,
PTGES3L, MTMR4, UFSP2, TBC1D32, PFKP, KDM5C, PATL1, SMAD5, MRPS14, SUGT1, GOSR2, KAT6B, VAPB, YIPF3, POLR1C, OGFOD2, SMARCE1, RAB21, PUM3, GBA1, MAFF, SETD1A, ZZEF1, CYB5D2, INKA2,
DDX20, RUVBL2, GYS1, TET2, PKM, RGPD2, RGPD1, DHRS13, YY1, ZNF585A, LUC7L3, LAMTOR5, UQCC1, EMC4, ZDHHC5, SMS, CDK5RAP2, DNAJB12, KIF3B, MBD3, SLCO1B3, EOLA1, CABIN1, KDM2A, DENR,
ZNG1F, LRRC58, THUMPD3, NEU3, UBE2V2, PPP1R3E, DDX41, AGO3, PSME3, DENND4B, PSMC3, MTHFD2L, TK1, WDR62, THAP8, SRSF2, MFSD11, RNF24, ADAM17, UBE3C, EMSY, GPN3, FAM216A, FAF2, GATM,
PGAP3, ERBB2, PPP1R16A, CMSS1, MINDY2, RELA, GRPEL1, AFG2B, TMEM128, SIRT6, ANKRD24, XRRA1, SPCS2, ZNF562, BCAT2, FAM156B, RIMKLA, RTRAF, CYCS, ARL4A, UQCC4, ATP5MC3, CCNG2, UFC1, PDE4C,
SH2B1, GOLGA8A, NRF1, HPCAL1, FOSL2, MAP1LC3B, FBXO31, TRIM33, GGNBP2, MPDU1, LOC100996842, TMEM192, VIPAS39, AHSA1, CRLS1, IFT38, PGS1, PRDX4, SLBP, PTDSS1, MTERF3, ZNF23, SYDE1, DPH7, POLI,
CSTF1, AURKA, RAD51AP1, FERRY3, XPNPEP1, TPR, ODR4, PPID, JARID2, ZNF106, RBX1, PPP1R11, ASPSCR1, FAM174A, MRPS22, ZNF195, PPP1R21, TFAP4, TCAF2, FOXD1, ZNF580, ARID2, DRAP1, C11orf68, SAMTOR,
TUFM, UPRT, LNPK, SNX1, EXOSC4, MED18, TSSC4, THEM6, GEMIN8, FGGY, ZNF598, RUSF1, VLDLR, SRSF3, EXOSC5, BCKDHA, SPRY1, EIF4H, COX5A, ZNRD2, NEK7, ZNG1B, CBX8, ROMO1, NFS1,
C16orf46, RBL1, MIB2, ZNF398, ZNF425, WDFY2, STMP1, ARL10, USP32, ZNF677, KMT2A, ADGRL1, PSMC4, DNAJC30, BUD23, AGPAT5, SRI, DYRK1B, ZNF790, NCAPD2, MRPL51, FANK1, ZNF331, MKRN3, TMEM250,
SNX14, DHX40, TRIM39, STC1, COPS7A, FBXO8, CEP44, ZNF114, SLC25A36, PCBP1, ARL1, FBXL14, PICALM, TSR1, PARP16, PIGS, NCSTN, COPA, TM9SF3, DUSP3, TSNAX, BANP, UBA6, ZNF33A, GDF5,
CEP250, PPP2R5B, ARL6, USE1, PIH1D1, CDC27, NEBL, KNTC1, MAP2K5, GCC1, OSGEPL1, CIART, NOCT, ATG10, ZNF84, CLP1, PLEKHA2, TIMM21, FBXO15, SPCS1, GLT8D1, NFIL3, STK25, CTR9, CSRNP1,
TEN1, ACOX1, CHSY1, USP31, SMIM19, SLC20A2, FAM174C, CARD8, RPS6KA4, SNRPE, RABL3, GTF2E1, BRK1, NHLRC2, DCLRE1A, TFB1M, CD33, TLCD3A, VEGFA, AKT1S1, CLPX, PRR7, SGSM2, MMACHC, CCDC163,
ZNF432, DIPK2A, WDR89, C5orf15, MTHFD1L, NAA50, ATP6V1A, ADAR, RYBP, PDXP, CCDC110, METTL23, JMJD6, RFC4, PPP1R37, MRPS23, SF3B2, TAOK1, MTG1, TBC1D17, DPM3, POLR2M, MZT2A, TMEM263, SERGEF
